ovary epithelium cell line
Homo sapiens, Harmonizome dataset TISSUES Text-mining Tissue Protein Expression Evidence Scores

Set type: tissue
Association: protein-tissue associations from automated text-mining of biomedical literature
Measurement: association by text-mining

Genes (191):
GPR150 QNG1 PRTFDC1 TMEM97 BRCA1 PRR15 TCEAL7 GBGT1 CDH1 HSD11B1 USP44 ZNF217 PLAGL1 GNRHR RNPS1 TST FSHR EPB41L3 RNF138 TERT ESR1 GUCY1B1 AMER1 TGIF2 ANXA10
IL1A SNW1 RAB35 BCL9 CLDN3 NDC80 TP53 KLF8 AMHR2 LPAR2 SRPK1 PLXNA3 RGS6 NUF2 HSD17B1P1 DAP RRAD RGS10 RB1 OPCML ESR2 GNRH2 HOXA10 ITGA8 RGS19
HOXD9 CDH2 AURKA ZP2 TMC6 OGFR DLC1 ACVR1C AKT1 HOXA9 RAB25 PELP1 BACH2 CLDN1 CLEC11A CLDN7 NTM CASP3 HSD11B2 HOXA4 HOXD11 EEF1A2 TICAM2 MMP2 NFYA
PTEN HNF1B ULBP2 DOCK1 CHFR FST NEDD9 PTK6 CLDN4 INSIG1 KITLG LHCGR RAP1GAP MED1 HSD3B2 NOTCH3 TWNK PTPN1 YAP1 MASP2 SELENBP1 MAP3K11 ELOVL6 PRSS8 ILK
TGFB1 ZEB1 DSC2 CRABP1 SOX2 TNFRSF21 PTGS2 NOTCH4 NR5A1 PGR NANOG WFDC2 ADD1 HSD3B1 CASP4 HSD17B2 ABCC6 CYP11A1 NEO1 OCLN ZFYVE9 AR SEBOX PCNA CYP1B1
NAGA DAXX PCSK6 LIPG RUNX1T1 NR3C1 STAR DSC3 PCSK7 AKT3 ACVR2A NR2F2 CRABP2 BAX DAZL MMP9 RGS4 PLAU KRT18 RGS2 HRAS FGF7 SMAD4 XIAP SALL4
CLDN11 GNRH1 APPL1 MBL2 PML CCND1 HNF4A SFN ID3 LOX JAG2 L1CAM NMU FBXO32 VASP HDAC1 IL13 NME1-NME2 DNMT1 CEACAM1 IL6R RBP1 PTAFR ATF3 NME2
EZH2 AKT2 CYP19A1 HSD17B6 RPS6 PIK3CA H3-7 H3-3A H3-3B HDAC9 FURIN FOXO1 CDKN2A SMAD3 RASA1 SPP1
